Organism: Homo sapiens
Source: Probes & Drugs

Targets (5):
- ADRA2B (adrenoceptor alpha 2B): biochemical pActivity 6.18
- ADRA1B (adrenoceptor alpha 1B): biochemical pActivity 6.46
- ADRA1A (adrenoceptor alpha 1A): biochemical pActivity 6.46
- ADRA1D (adrenoceptor alpha 1D): biochemical pActivity 6.46
- ADRA2A (adrenoceptor alpha 2A): biochemical pActivity 6.56

Compound: PD182063
